Gene set: abnormal otic vesicle development
Species: Mus musculus (genes given as human orthologs)
Database: Harmonizome dataset MPO Gene-Phenotype Associations
Description: anomaly in the formation of the simple epithelial sac formed from the otic placode that gives rise to the structures of the inner ear (Mammalian Phenotype Ontology, MP_0006030)
Link: http://www.informatics.jax.org/searches/Phat.cgi?id=MP:0006030
Set type: phenotype
Association: gene-phenotype associations from phenotyping studies of knockout mice
Measurement: association by various assays depending on phenotype

Genes (20):
APAF1 SHH CSK PAX3 RDH10 MAFB GATA3 VANGL2 FOXC2 SIX1 CHD7 LMX1A CSNK2A1 GLI3 HOXA1 FGF3 FBLN1 GRB2 FGFR2 EYA1
